Organism: Xenopus laevis
Source: Alliance of Genome Resources disease annotations
Evidence codes: IEA electronic annotation

Associated genes (2):
- tp53.L (tumor protein p53 L homeolog): marker via orthology, IEA based on TP53 (Hsa)
- tp53.S (tumor protein p53 S homeolog): marker via orthology, IEA based on TP53 (Hsa)

Further genes annotated to more specific terms (2):
stk11.L, stk11.S

Disease: cervical adenocarcinoma
A cervix carcinoma that derives from epithelial cells of glandular origin.
Identifier: DOID:3702
Synonyms: adenocarcinoma cervix uteri; adenocarcinoma of cervix; adenocarcinoma of the uterine cervix
Parent terms: is a cervix carcinoma; is a adenocarcinoma
Child terms with annotated genes: cervical mucinous adenocarcinoma (2)
